# regulation of mast cell degranulation

Organism: Xenopus tropicalis
Source: Gene Ontology annotations
Aspect: biological process
Evidence codes: IBA biological aspect of ancestor

Any process that modulates the frequency, rate, or extent of mast cell degranulation.

Genes annotated directly (1):
- ferry3 (FERRY endosomal RAB5 effector complex subunit 3): involved in, IBA

Identifier: GO:0043304
Synonyms: regulation of mast cell granule exocytosis
Parent terms: is a regulation of myeloid leukocyte mediated immunity; is a regulation of leukocyte degranulation
Regulates: regulates mast cell degranulation
